Organism: Rattus norvegicus
Source: Gene Ontology annotations
Aspect: molecular function
Further genes annotated only to more specific terms: 673
Evidence codes: IBA biological aspect of ancestor; IDA direct assay; IEA electronic annotation; ISO sequence orthology; ISS sequence or structural similarity

Genes annotated directly (8):
- Esd (esterase D): enables, IEA; ISO
- Ldah (lipid droplet associated hydrolase): enables, IBA
- Faah (fatty acid amide hydrolase): enables, IDA PMID:12734197
- Lipe (lipase E, hormone sensitive type): enables, IDA PMID:15697220
- Pgap3 (post-GPI attachment to proteins phospholipase 3): enables, ISO
- Lyplal1 (lysophospholipase-like 1): enables, ISO
- Iah1 (isoamyl acetate hydrolyzing esterase 1): enables, IEA; IBA
- Bkgd (beta-keto-L-gulonate decarboxylase): enables, ISS; IBA; IEA; ISO

Genes annotated directly: enables, IEA (26):
Nt5e, Noct, Tatdn3, Aoah, Lypla2, Aspa, Lipj, Dbr1, Lipm, Lipa, Lipf, Acy3, Endov, Tatdn1, Fan1, Pter, Tatdn2, Lipo1, Lypla1, Ercc5, Exo1, Lipn, Plb1, Fen1, Pgap1,
Lipk

GO term: hydrolase activity, acting on ester bonds
Catalysis of the hydrolysis of any ester bond.
Identifier: GO:0016788
Synonyms: esterase activity
Parent terms: is a hydrolase activity
Child terms with annotated genes: single-stranded DNA endonuclease activity (14); ribonuclease MRP activity (2); exonuclease activity (81); sulfuric ester hydrolase activity (14); lipase activity (126); thiolester hydrolase activity (51); DNA endonuclease activity, producing 5'-phosphomonoesters (14); DNA endonuclease activity, producing 3'-phosphomonoesters (8); RNA endonuclease activity producing 5'-phosphomonoesters, hydrolytic mechanism (30); RNA endonuclease activity producing 3'-phosphomonoesters, hydrolytic mechanism (1); double-stranded RNA-specific ribonuclease activity (3); deoxyribonuclease (pyrimidine dimer) activity (1); phosphoric ester hydrolase activity (351); flap endonuclease activity (9); carboxylic ester hydrolase activity (160); N-acetyltaurine hydrolase activity (1); double-stranded DNA endonuclease activity (1)
